# Autosomal dominant Charcot-Marie-Tooth disease type 2V ORPHA:447964

Organism: Homo sapiens
Source: Enrichr library Orphanet Augmented 2021
Set type: genes associated with a disease
Resource: http://www.orphadata.org/

Genes (101):
- ABCD1 (ATP binding cassette subfamily D member 1)
- ACP2 (acid phosphatase 2, lysosomal)
- ADAM15 (ADAM metallopeptidase domain 15)
- AGPAT2 (1-acylglycerol-3-phosphate O-acyltransferase 2)
- AKT1 (AKT serine/threonine kinase 1)
- APH1A (aph-1A gamma-secretase subunit)
- ARFGAP1 (ARF GTPase activating protein 1)
- ARHGDIA (Rho GDP dissociation inhibitor alpha)
- ATP13A1 (ATPase 13A1)
- B3GAT3 (beta-1,3-glucuronyltransferase 3)
- B4GALT7 (beta-1,4-galactosyltransferase 7)
- CHID1 (chitinase domain containing 1)
- CHPF2 (chondroitin polymerizing factor 2)
- CLCN7 (Cl-/H+ antiporter 7)
- COASY (Coenzyme A synthase)
- COLGALT1 (collagen beta(1-O)galactosyltransferase 1)
- CORO1B (coronin 1B)
- CTSD (cathepsin D)
- DDOST (dolichyl-diphosphooligosaccharide--protein glycosyltransferase non-catalytic subunit)
- DOLK (dolichol kinase)
- FAAP100 (FA core complex associated protein 100)
- FAM174C (family with sequence similarity 174 member C)
- FAM234A (family with sequence similarity 234 member A)
- FASTK (Fas activated serine/threonine kinase)
- FBXL6 (F-box and leucine rich repeat protein 6)
- FPGS (folylpolyglutamate synthase)
- GAA (alpha glucosidase)
- GALK1 (galactokinase 1)
- GANAB (glucosidase II alpha subunit)
- GBA1 (glucosylceramidase beta 1)
- GNB2 (G protein subunit beta 2)
- GPAA1 (glycosylphosphatidylinositol anchor attachment 1)
- GRN (granulin precursor)
- HACL2 (2-hydroxyacyl-CoA lyase 2)
- HGH1 (HGH1 cochaperone)
- HPS6 (HPS6 biogenesis of lysosomal organelles complex 2 subunit 3)
- HYAL2 (hyaluronidase 2)
- INTS5 (integrator complex subunit 5)
- ISOC2 (isochorismatase domain containing 2)
- JMJD8 (jumonji domain containing 8)
- LMAN2 (lectin, mannose binding 2)
- LMF2 (lipase maturation factor 2)
- MAN1B1 (mannosidase alpha class 1B member 1)
- MGAT4B (alpha-1,3-mannosyl-glycoprotein 4-beta-N-acetylglucosaminyltransferase B)
- MOGS (mannosyl-oligosaccharide glucosidase)
- MPDU1 (mannose-P-dolichol utilization defect 1)
- MPG (N-methylpurine DNA glycosylase)
- MYDGF (myeloid derived growth factor)
- NAGLU (N-acetyl-alpha-glucosaminidase)
- NCLN (nicalin)
- NELFB (negative elongation factor complex member B)
- NUCB1 (nucleobindin 1)
- OS9 (OS9 endoplasmic reticulum lectin)
- P4HB (prolyl 4-hydroxylase subunit beta)
- PEMT (phosphatidylethanolamine N-methyltransferase)
- PGAP6 (post-GPI attachment to proteins 6)
- PGLS (6-phosphogluconolactonase)
- PIGQ (phosphatidylinositol glycan anchor biosynthesis class Q)
- PIGT (phosphatidylinositol glycan anchor biosynthesis class T)
- PLOD3 (procollagen-lysine,2-oxoglutarate 5-dioxygenase 3)
- POFUT2 (protein O-fucosyltransferase 2)
- POR (cytochrome p450 oxidoreductase)
- PRKCSH (PRKCSH beta subunit of glucosidase II)
- PSKH1 (protein serine kinase H1)
- RCC1L (RCC1 like)
- RFNG (RFNG O-fucosylpeptide 3-beta-N-acetylglucosaminyltransferase)
- RNPEP (arginyl aminopeptidase)
- RUSF1 (RUS family member 1)
- SCRN2 (secernin 2)
- SCYL1 (SCY1 like pseudokinase 1)
- SDF4 (stromal cell derived factor 4)
- SEC61A1 (SEC61 translocon subunit alpha 1)
- SELENOO (selenoprotein O)
- SLC25A1 (solute carrier family 25 member 1)
- SLC2A4RG (SLC2A4 regulator)
- SLC33A2 (solute carrier family 33 member 2)
- SLC35B2 (solute carrier family 35 member B2)
- SLC35C1 (solute carrier family 35 member C1)
- SLC38A10 (solute carrier family 38 member 10)
- SLC39A13 (solute carrier family 39 member 13)
- SLC39A7 (solute carrier family 39 member 7)
- SLC4A2 (solute carrier family 4 member 2)
- SLC52A2 (solute carrier family 52 member 2)
- SLC75A1 (solute carrier family 75 member 1)
- SURF4 (surfeit 4)
- TAF6L (TATA-box binding protein associated factor 6 like)
- TELO2 (telomere maintenance 2)
- TMED1 (transmembrane p24 trafficking protein 1)
- TMED9 (transmembrane p24 trafficking protein 9)
- TMEM115 (transmembrane protein 115)
- TMEM129 (transmembrane protein 129, E3 ubiquitin ligase)
- TMEM150A (transmembrane protein 150A)
- TMEM214 (transmembrane protein 214)
- TMEM259 (transmembrane protein 259)
- TP53I13 (tumor protein p53 inducible protein 13)
- TPRA1 (transmembrane protein adipocyte associated 1)
- TRAF7 (TNF receptor associated factor 7)
- TSPAN4 (tetraspanin 4)
- WDR24 (WD repeat domain 24)
- WDR81 (WD repeat domain 81)
- YIF1A (Yip1 interacting factor homolog A, membrane trafficking protein)
